# mmel1

Organism: Homo sapiens
Source: Harmonizome dataset GeneRIF Biological Term Annotations
Set type: biological term
Association: gene-biological term associations from literature-supported statements describing functions of genes
Measurement: association by literature curation

Genes (13):
AGER, CTLA4, ECE1, ECE2, LRP1, MMEL1, MMP3, MMP9, NR1H2, NR1H3, PLAT, PLG, TTR
